# MNT

Organism: Homo sapiens
Source: Harmonizome dataset JASPAR Predicted Human Transcription Factor Targets 2025
Set type: transcription factor
Association: target gene-transcription factor associations predicted using known transcription factor binding site motifs
Measurement: association by computational motif search

MAX network transcriptional repressor. The Myc/Max/Mad network comprises a group of transcription factors that co-interact to regulate gene-specific transcriptional activation or repression. This gene encodes a protein member of the Myc/Max/Mad network. This protein has a basic-Helix-Loop-Helix-zipper domain (bHLHzip) with which it binds the canonical DNA sequence CANNTG, known as the E box, following heterodimerization with Max proteins. This protein is likely a transcriptional repressor and an antagonist of Myc-dependent transcriptional activation and cell growth. This protein represses transcription by binding to DNA binding proteins at its N-terminal Sin3-interaction domain. [provided by RefSeq, Jul 2008] (NCBI Entrez Gene Database, 4335)

Genes (689):
GET4, H4C15, TFDP3, GTPBP6, CIART, POTEH, DDX18, TKTL1, TEX28, LAMP1, POTEM, FAM174C, MIPEP, POTEB3, HSP90B1, AMZ1, SLC39A13-AS1, CT45A8, ZZZ3, ILF3, SACK1F, MPC1L, ENO1, ZNF565, PNMA6E,
SRMS, BAX, WEE1, DVL2, SLC23A1, KAT5, EEF1AKMT4-ECE2, MACROD1, PROC, CLEC18A, PDE3B, PSMA1, PTEN, UBAP2, PCDHGA8, FKBP6, CLCN7, ARC, PICALM, YBX1, RBM27, COX20, MAGOHB, HRAS, GOLIM4,
ATP7A, FAM184B, GCC2, PGK1, PPP1R1B, MZB1, TBC1D3G, SLC25A31, AMDHD2, FAM178B, TMEM116, HPS5, TDRD1, SIRAL1, RRP7A, SIRT1, RPUSD4, PIP4P1, UQCR11, PNLDC1, UBE2Q1, SCO2, MYBBP1A, CD55, TFDP1,
GIGYF1, ANKRD37, SUPT3H, DZIP1, GALP, LMBR1, GNS, TERT, TBC1D30, HMGA2, SLC20A1, UTP4, FNIP1, CIPC, TRMO, OXA1L, TRIM50, CENPP, NOL8, BOD1, RAB11FIP2, RGS14, NTSR2, GPHN, ANAPC7,
SNX5, BEX2, MCRIP1, CFAP68, USP32, FGF6, WDR35, SCAND1, DUSP2, ASMTL, COA7, CGREF1, SET, TAMM41, COASY, BTNL9, CHORDC1, ZMYND12, SPCS1, ARMCX5-GPRASP2, OTOS, RUVBL1, ASPH, PPID, ZNF667,
LOX, RPL34, BEND4, GEMIN8, DUS3L, ECHDC1, GPR155, POTEC, ST3GAL6, ZNF367, NAGPA, PMVK, PLS3, KLHDC4, ACAD9, TRIM41, RAB26, RAB33B, TMEM67, DNAAF11, OXCT2, GPR160, ZNF638, CDCA7L, HAND2,
MYO5C, CT45A10, RABL3, CT45A7, H2BC4, POU3F1, KCTD5, RALY, TULP4, THAP5, TGFBRAP1, CENPM, PPP1R3B, THAP8, GTF3A, SMIM45, PNPLA8, MMP21, IGF2R, TSPY10, CUTA, PPY, STK31, RNASEK, LIMK1,
SLC25A32, ZNF814, WASHC2C, DDN, LRIG3, MTHFR, MAP7D2, DUT-AS1, GNPTG, DNAJB9, KCNJ2, HSPBAP1, WASHC2A, SLC7A5, UBE2B, CEACAM1, CDKL3, NKIRAS1, FOXRED2, RRAGB, CDK5RAP3, STMN1, EPS8L2, ATIC, OSGEP,
CCDC169-SOHLH2, IP6K1, INO80, ZNF438, TSR3, PTPRS, TMEM204, WDR62, CTSF, ZNRF3, SPMAP2, EIF3H, AGAP3, SLC30A5, EML4, SAP25, NHLRC1, MCM7, AFF2, OAF, TBC1D3, TBC1D3B, LPIN2, C1QC, ALKBH2,
FAM3B, ABCA9, RAPSN, SERPINA2, LHFPL7, COMMD3-BMI1, MAP4K1, RNF227, ATOH7, TBC1D28, CDIP1, DNAJC2, ATG3, NHS, MTDH, MICAL1, NKX2-6, SSBP4, KHDRBS1, DOP1B, NOD2, MAMDC4, TRPV3, SMIM19, ZFYVE26,
ACOX3, DCPH1, PCDHGA5, ADAMTS13, GEMIN5, ALDH3B1, ZFP57, DFFA, TBK1, TSNARE1, PLPP2, HUS1, DDX51, THBS2, SCAMP3, MYDGF, TBC1D3I, POLR1G, VPS33A, NEURL2, RMND1, PIWIL1, PGM2, PEX3, CPT1A,
RTN4RL2, CAPN12, GTF2A1, H2BC12, E2F6, KLHL30, ARF6, TLE6, OLFM2, VXN, GIMAP5, SLC25A22, GALNS, BEX3, ZNF341, SLC25A19, GLYR1, LY6E, LNC-LBCS, ATXN3, FRMD4A, QTRT1, SKIDA1, GATD1, CDK16,
SLC35H1, RNF212, AGTRAP, RAB11FIP1, DGCR6L, VN1R2, TLX2, ACTL8, MOCOS, UBE2V2, GNPDA1, TRIM74, TRIP13, SNRPA, PNMA3, TNFRSF4, TERB1, GCSH, TMEM219, PSME3, COLEC12, NAPSA, NDUFV3, MNT, EIF4G1,
RAD23A, PTH1R, ALPL, PDPR, TEX12, DHX35, WDR4, PRTN3, ADNP2, EN2, SLC6A15, FZD9, KLHL42, CTSD, ARFGEF2, BLOC1S1, SPPL3, QRFP, MORC2, NDUFA11, SLC13A3, CHID1, CPLX3, YDJC, HELT,
SMYD3, EEFSEC, RGS9BP, FARSB, STAT1, RHOD, TEC, MPHOSPH10, OBP2B, BNC2, PADI4, LOC102724560, HERPUD1, MX2, TBC1D22A, NLE1, ADAM30, MCEE, CLEC18C, FAM216A, RASGEF1B, HEMK2, MMACHC, LAMTOR4, ANKRD42,
PPP1R3C, HMGB1, EIF5AL1, DROSHA, USP3, UBA1, MZT1, ADPRHL1, CTCF, LEAP2, BEND3, TBC1D26, CABLES1, NRAS, GNPAT, ETF1, ORM2, PCGF2, ETV1, BORA, CCDC174, FSAF1, SLC60A2, ISG15, ACTMAP,
GOLGA8A, DESI2, RBX1, PSMB3, TP53RK, STPG1, PHF10, TAF6L, LDHAL6A, XRCC3, ERCC3, ZFYVE21, CDK6, PAGE2B, MLXIPL, ARHGDIA, MTMR9, CCNE2, ZFP90, MSL2, CTTNBP2, PAGE2, FAM47E-STBD1, BCL2L10, TMA7,
CBARP, NAGLU, FBXW8, SLC16A1, CCDC51, IL2RB, TOPORS, GRM4, RSL1D1, THADA, EFCAB10, RNASEH1, USP21, METTL1, HMGN4, CATSPERT, RAET1E, METTL26, KIF6, GREM1, LRRC25, FBXO15, CCDC180, RCCD1, HPS3,
PRELID1, DHX33, RAB24, TPTE, HUS1B, NR0B1, KRT38, ARHGAP9, PIGW, UBE2D3, EFHB, UBE2E1, ZNF783, THNSL1, RAB5A, IRF5, KLF9, CCAR1, RPA4, SETDB1, PYDC1, INTS3, POLK, ODAD1, RIDA,
PPP1R3D, FXYD2, RAP2B, HADHB, DUSP12, HPSE, FBF1, METTL21A, SPRYD4, PRDM2, DDOST, DAG1, IFT81, KAT8, PLTP, RNASE1, YJU2B, RNF138, BICC1, NUP88, EGFL7, SFRP1, WBP2, MRPL41, KLK15,
SEC14L3, PARVG, KCNN4, PLIN4, MAPK12, TSR1, CTHRC1, WFS1, CCDC134, TXN2, DRC3, FAM163B, CCND1, COL9A1, COX8C, ATP5PF, C4B, SMIM30, SLC38A7, APEH, ZNF771, STAT5A, ATP6V1G1, COPS4, ZFP92,
ARMH4, KLF6, SNN, ANKRD62, C4A, GAB4, PRKAG2, NDST1, IGFBP3, SECISBP2, TLK2, ZMYND15, NR2C1, ZMYM3, ZNHIT2, ECHDC3, NPTX2, RFESD, ABCF1, ATP6V0E2, MTFR2, MUC5B, ZFAND6, GJB7, PSMG1,
DRAM2, PPP4R3B, AURKA, TDRD6, H3-3B, MAGED1, ERGIC2, PCDHB16, HSPA14, SUGT1, MSANTD7, CDNF, CCDC24, UGT1A5, EFCAB9, MGAM2, ANK3, USP39, RASL11B, CD300A, MRPS18B, MNS1, ACD, DIS3, TMEM150A,
SNRPD2, ADRM1, SNX13, CMSS1, GREM2, NPR2, MAT2B, NEBL, TRIM27, NUP37, PARPBP, MRS2, SMG9, CCDC88A, NDUFS8, FGFBP3, BCL11B, PCNX4, NDUFB8, CNKSR3, MTA3, GNAI1, CMTM7, SLC9A7, TSEN15,
FES, NOMO1, RANBP2, SLC30A1, NAT14, TCF7L1, HNRNPK, POTEB, ENTPD7, ST20-MTHFS, STRN, TRMU, CYP26C1, SORCS3, LARGE1, STK17B, PGAM4, ENO4, H2AC11, KRTAP5-2, KCNIP4, LETM1, PSMD4, SLC10A2, FSD1L,
CENATAC, PYGL, GTF2E1, POTEI, SEMA6A, MTRF1, FANCM, FYCO1, TNFSF12, JMJD7-PLA2G4B, RPS8, PRSS58, JMJD7, PRPF40B, MRPL34, PPAN-P2RY11, SDF2L1, DYRK3, NKX2-3, MCRS1, SPTLC2, EPRS1, ANKRD18A, HEY2, NOX3,
ASB9, CATSPER1, MRPS25, NR1D1, YRDC, LAIR1, BPNT2, IFFO2, ADRB3, ZBTB12, CLDN6, RAB20, MAGT1, ART3, LHFPL3, TRIM65, GAD2, IFI27L1, CDC20, RILPL1, ELOVL6, LMBRD1, ALG1, DDX24, KMT5B,
RND3, SRGAP2, CFAP418, SLC37A4, UBA2, CCNI, BCL6B, ZNF534, DPH7, AHI1, ADAP1, MLLT6, PSMD3, SNX25

Link: https://ncbi.nlm.nih.gov/gene/4335
